Organism: Homo sapiens
Source: miEAA, HMDD precursor

microRNAs (29):
hsa-mir-21 hsa-mir-29b-2 hsa-mir-212 hsa-mir-92a-1 hsa-mir-7-3 hsa-mir-193a hsa-mir-106b hsa-mir-142 hsa-mir-375 hsa-mir-7-2 hsa-mir-30a hsa-mir-146a hsa-mir-222 hsa-mir-29b-1 hsa-mir-146b hsa-mir-193b hsa-mir-203a hsa-mir-132 hsa-mir-223 hsa-mir-675 hsa-mir-365a hsa-mir-211 hsa-mir-144 hsa-mir-592 hsa-mir-145
hsa-mir-210 hsa-let-7c hsa-mir-339 hsa-mir-7-1

microRNA set: Eosinophilic Esophagitis
